MP_DECREASED_MITOCHONDRIAL_DNA_CONTENT
Mus musculus, MSigDB 2026.2.Mm, Mammalian Phenotype Ontology

less than expected amount of DNA contained within the mitochondria of a mammalian cell

Exact source: MP:0011639

Members (30):
Mettl3, Polg2, Fbxl4, Orai1, Sesn2, Serac1, Ctf1, Tfam, Sucla2, Opa1, Mto1, Rnaseh1, Mgme1, Polg, Ppa1, Esrra, Gfer, Dguok, Cmpk2, Mfn2, Chchd10, Ppargc1a, Twnk, Mpv17, Oma1,
Lonp1, Pdss2, Prkg1, Hoxa11os, Tk2
